KCNN1 IDG ionchannel ARCHS4 coexpression
Homo sapiens, Enrichr library ARCHS4 IDG Coexp

Set type: genes whose expression correlates most with the named gene across public RNA-seq samples
Resource: http://amp.pharm.mssm.edu/archs4

Genes (299):
AC011380.8, ADAM11, ADCY1, ADGRA1, ADGRB2, AGAP2, AIFM3, AK5, AMD1P4, ANKRD24, APBA2, APBB1, APLP1, ARHGAP42P4, ARHGAP42P5, ARHGDIG, ARHGEF4, ARNT2, ASPNAT, ATCAY, ATP1A3, ATP1B2, ATP2B2, ATP2B3, ATP6V0E2,
ATP6V1G2, AUH, B3GAT1, BNIP3P37, BRSK1, BRSK2, BSN, CA11, CA5A, CABP1, CACNG3, CACNG7, CACNG8, CADM3, CALM3, CALY, CAMK2A, CAMK2B, CAMK2G, CAMK2N1, CAMKK1, CASKIN1, CCDC81, CCK, CCNI,
CDH22, CDK5R2, CELF3, CELF5, CEND1, CERS1, CHD5, CHN1, CHRM1, CHST1, CLEC2L, CLIP3, CNTNAP1, COX7BP1, CPLX1, CPLX2, CPNE6, CTB-159G17.4, CTC-539A10.7, CTNND2, CTXN1, DDN, DIRAS1, DIRAS2, DISP2,
DLG4, DLGAP1, DLGAP3, DNM1, DOC2A, DPP6, DUSP28, DUSP8, DUXAP7, DYNLL1P1, DYRK1B, EFCAB11, ELAVL3, ENHO, ENO2, EOLA1, FAIM2, FAM131A, FAM131B, FAM163B, FBXO2, FBXO44, FEZ1, FRRS1L, FSD1,
FXYD7, GABBR1, GABBR2, GABRD, GALNT17, GDF1, GDI1, GNAO1, GPR162, GRIN1, GTF2IP1, HAPLN4, HCN2, HERC2P4, HPCA, HPCAL4, IFT46, IGSF21, IL18RAP, INSYN1, INTS15, IQSEC3, JPH3, JPH4, KCNAB3,
KCNC2, KCNH3, KCNJ4, KCNJ9, KCNQ2, KCNS1, KCNT1, KIAA0513, KIF1A, KIF3C, KIF5A, KNDC1, LGI3, LMTK3, LRRC4B, LRTM2, LY6H, LYNX1, MAP1A, MAP3K10, MAPK8IP1, MAPK8IP2, MAPRE3, MAPT, MATK,
MGAT5B, MGC2752, MPPED1, MT3, MTCO3P21, NACAD, NACAP5, NAPB, NCDN, NCS1, NDRG2, NDRG4, NGB, NGEF, NPTXR, NRGN, NRXN2, NYAP1, OLFM1, PACSIN1, PALM, PAQR6, PARP1P1, PCSK1N, PDE2A,
PDE4C, PDHB, PDXP, PDZD4, PEX3, PGBD5, PHC1P1, PHF24, PHYHIP, PIANP, PLAC8, PNCK, PNMA3, PNMA8B, PPFIA3, PPP2R2C, PRKAR1B, PRKCG, PRKRIP1, PRRT1, PRRT2, PRSS40A, PSD, PTPN5, RAB11FIP4,
RAB3A, RAB6B, RABGGTA, RAPGEF4, RASGRF1, RBFOX1, RBFOX3, REEP2, RGS12, RIMS3, RIMS4, RNF157, RNF208, RP11-15G8.1, RP11-339B9.1, RP11-365F18.3, RP11-44D5.1, RP11-467I20.3, RP11-483K5.2, RP11-58E21.1, RP11-592N21.1, RP5-1187M17.10, RPH3A, RPL27AP5, RPL3P5,
RPL5P28, RPS12P5, RUNDC3A, SAXO6, SCAMP5, SCN2B, SCN3B, SCN8A, SEPTIN3, SEPTIN5, SFXN5, SHC3, SLC12A5, SLC17A7, SLC22A17, SLC25A23, SLC6A17, SLC6A7, SLC8A2, SMIM10L2A, SMIM43, SNAP25, SNAP91, SNCB, SNPH,
SOHLH1, SPARCL1, SPINK9, SPTBN4, SRCIN1, SRGAP3, STKLD1, STMN3, STX1A, STX1B, STXBP1, SULT4A1, SV2A, SV2B, SVOP, SYN1, SYN2, SYNGR1, SYNGR3, SYP, SYT1, SYT11, TAFA5, TCEAL6, TEX11,
TEX2, TFAM, TFAMP1, THAP6, THRA, TMCC1, TMEM130, TMEM151A, TMEM151B, TMEM179, TMEM59L, TMOD1, TPPP, TTBK1, TTC9B, TUBB4A, UNC13A, UNC5A, VAMP2, VSNL1, VXN, YWHAH, ZKSCAN7, ZNF677
